Relations of Homo sapiens GJB3 in curated interaction databases, through Pathway Commons

GJB3 interacts with ATP6V0A2 (BioGRID) [PMID 33961781]; BTN2A2 (IntAct/BioGRID) [PMID 32296183]; CNST (BioGRID) [PMID 19864490]; COMT (IntAct/BioGRID) [PMID 32296183]; ELAVL1 (IntAct/BioGRID) [PMID 21988832]; GIMAP5 (IntAct/BioGRID) [PMID 32296183]; GJA3 (BioGRID) [PMID 33961781]; IGFBP5 (IntAct/BioGRID) [PMID 32296183]; LAT (IntAct/BioGRID) [PMID 32296183]; LHFPL5 (IntAct/BioGRID) [PMID 32296183]; MFSD11 (IntAct/BioGRID) [PMID 32296183]; PCYOX1 (BioGRID) [PMID 33961781]; PHB1 (BioGRID) [PMID 33961781]; RPRM (IntAct/BioGRID) [PMID 32296183]; SERP1 (IntAct/BioGRID) [PMID 32296183]; TJP1 (HPRD) [PMID 12154091]; TMEM97 (IntAct/BioGRID) [PMID 32296183]; TMUB2 (IntAct/BioGRID) [PMID 32296183]; TRARG1 (BioGRID) [PMID 32296183].
GJB3 is in a complex with E2F6 (CORUM) [PMID 12004135]; EHMT1 (CORUM) [PMID 12004135]; EHMT2 (CORUM) [PMID 12004135]; L3MBTL2 (CORUM) [PMID 12004135]; MAX (CORUM) [PMID 12004135]; MGA (CORUM) [PMID 12004135]; PCGF6 (CORUM) [PMID 12004135]; RING1 (CORUM) [PMID 12004135]; RNF2 (CORUM) [PMID 12004135]; TFDP1 (CORUM) [PMID 12004135]; YAF2 (CORUM) [PMID 12004135].